Organism: Bos taurus
Source: Gene Ontology annotations
Aspect: biological process
Evidence codes: IBA biological aspect of ancestor; IEA electronic annotation

Genes annotated directly (2):
- XRCC5 (X-ray repair cross complementing 5): involved in, IEA
- ABT1 (activator of basal transcription 1): involved in, IBA

GO term: small-subunit processome assembly
The aggregation, arrangement and bonding together of proteins and RNA molecules to form a small-subunit processome.
Identifier: GO:0034462
Synonyms: small subunit processome assembly; SSU processome assembly
Parent terms: is a protein-RNA complex assembly; part of cytosolic small ribosomal subunit assembly
